HP_LOW_ANTERIOR_HAIRLINE
Homo sapiens, MSigDB 2026.2.Hs, Human Phenotype Ontology

Low anterior hairline. Distance between the hairline (trichion) and the glabella (the most prominent point on the frontal bone above the root of the nose), in the midline, more than two SD below the mean. Alternatively, an apparently decreased distance between the hairline and the glabella. [PMID:19125436]

Exact source: HP:0000294

Members (151):
RPL35, RBL2, ADA2, SMARCD1, IGF1, RPL15, CREBBP, HEATR3, NOTCH2, RAB18, ASH1L, RPS27, JKAMP, RPS7, ERMARD, POLR1C, RPS28, ZFX, SMPD4, CIT, RPL31, AFG2B, VPS33A, RPL18, TBC1D20,
SETD5, SPOP, FRMD4A, NIPBL, ARID2, DPM2, KDM6B, SMARCA4, RAD21, COG7, RPL26, DOCK6, GTF3C3, ZNF699, ABCC9, RPS19, MAP3K7, H4C5, RAB3GAP2, ATP6V1B2, TWIST1, ARID1B, CLCN3, POLR1D, RPS24,
TBC1D24, LIG4, PACS1, PGAP1, ALG11, TMCO1, TBX2, HIVEP2, CAPRIN1, EP300, BICRA, TWIST2, SLC12A6, FGFR2, NUDT2, MAN2B1, FREM2, SLC35C1, TCOF1, ZIC1, TAF6, RPS15A, RPL9, SMARCA2, ARX,
CNTNAP2, FKRP, HDAC8, STAG2, PPP1R15B, SOX4, FILIP1, SOX11, TRIO, PAN2, RPS10, RPL5, UBAP2L, H3-3A, AIFM1, BRCA1, TCF12, CDK5, KCNN3, PEPD, RHOBTB2, BRD4, PIK3C2A, WSB2, CDC42BPB,
ARID1A, DOCK7, MAPRE2, LRPPRC, TSR2, SLC25A24, TBX15, KREMEN1, ZRSR2, PRDM13, SMARCE1, POLR1B, KCNJ8, SMC3, RPS26, SPEN, INSR, EMC1, ATXN7L3, RPS29, RPL8, SMARCC2, MAB21L1, RALGAPA1, TRMT10A,
RPL27, RPS20, TTC5, MAU2, NBN, RPL11, SVBP, NANS, VPS13B, SMC1A, SMARCB1, TRPM3, MED13L, DPF2, ERI1, TECPR2, RPL35A, SH2B1, MEGF8, GATA1, ASXL1, KCNH1, ANKRD11, FGFR3, HSPG2,
RPS17
